Set: eye pigment metabolic process (GO:0042441)
Species: Drosophila melanogaster
Database: FlyEnrichr library GO Biological Process 2018
Set type: genes annotated to a Gene Ontology biological process

Genes (11):
w, rb, se, or, cl, g, ninaG, p, Culd, Hn, DhpD
